(+)-cis-Dioxolane
Homo sapiens, Probes & Drugs

Targets (9):
- CHRM1 (cholinergic receptor muscarinic 1): biochemical pActivity 6.94; cellular pActivity 4.96
- CHRM2 (cholinergic receptor muscarinic 2): cellular pActivity 5.92
- CHRM3 (cholinergic receptor muscarinic 3): cellular pActivity 4.87
- CHRM4 (cholinergic receptor muscarinic 4): cellular pActivity 5.05
- CHRM5 (cholinergic receptor muscarinic 5): cellular pActivity 4.66
- HTT (huntingtin): biochemical pActivity 5.3
- KDM4E (lysine demethylase 4E): biochemical pActivity 4.6
- MAPK1 (mitogen-activated protein kinase 1): biochemical pActivity 5.5
- TSHR (thyroid stimulating hormone receptor): biochemical pActivity 5.5
